Tcof1
Mus musculus, miEAA, miRTarBase mature

microRNAs (2):
- mmu-miR-1195
- mmu-miR-3089-5p
